Organism: Caenorhabditis elegans
Source: WormBase development annotations

Genes expressed at this stage: WBPaper00040986 (57):
- nhr-23 (Nuclear hormone receptor family member nhr-23)
- nhr-68 (NR LBD domain-containing protein;Nuclear hormone receptor family member nhr-68)
- C25D7.10 (TPT domain-containing protein)
- tps-2 (Alpha,alpha-trehalose-phosphate synthase;Trehalose-6-phosphate phosphatase C-terminal domain-containing protein)
- mab-5 (Homeobox protein mab-5)
- lin-26 (Transcription factor lin-26)
- fkh-4 (Forkhead box protein fkh-4)
- attf-4 (AT hook-containing protein attf-4)
- die-1 (C2H2-type domain-containing protein)
- ceh-41 (Homeobox domain-containing protein)
- moe-3 (CCCH-type zinc finger protein moe-3)
- elt-1 (GATA-type domain-containing protein;Transcription factor elt-1)
- saeg-2 (Suppressor of activated egl-4 protein 2)
- mnm-2 (Zinc finger protein mnm-2)
- C50F7.5 (Basic proline-rich protein)
- cep-1 (Transcription factor cep-1)
- rad-54.L2 (Helicase ARIP4;Helicase ATP-binding domain-containing protein)
- cdc-5L (Cell division cycle 5-like protein)
- egl-5 (Homeobox protein egl-5)
- lsy-27 (Zinc finger protein lsy-27)
- nhr-171 (Nuclear receptor domain-containing protein)
- ges-1 (Gut esterase 1)
- nhr-69 (Nuclear hormone receptor family member nhr-69)
- nhr-25 (Nuclear hormone receptor family member nhr-25)
- unc-130 (Forkhead box protein unc-130)
- F21D5.9 (C2H2-type domain-containing protein)
- sup-37 (C2H2-type domain-containing protein)
- swsn-7 (ARID domain-containing protein;SWI/SNF chromatin remodeling complex subunit swsn-7)
- pgp-3 (Multidrug resistance protein pgp-3)
- pha-4 (Defective pharyngeal development protein 4)
- dhhc-10 (Palmitoyltransferase)
- rbm-26 (C3H1-type domain-containing protein;RRM domain-containing protein)
- sdz-28 (BTB domain-containing protein)
- egl-27 (Egg-laying defective protein 27;GATA-type domain-containing protein)
- ceh-16 (Homeobox protein engrailed-like ceh-16)
- myrf-2 (Myelin regulatory factor homolog 2, N-terminal)
- eor-1 (C2H2-type domain-containing protein;Zinc finger protein)
- ttx-3 (LIM/homeobox protein ttx-3)
- cnd-1 (Neurogenic differentiation factor 1)
- madf-10 (MADF domain-containing protein)
- glp-1 (glp-1/Notch intracellular domain)
- ceh-21 (Homeobox protein ceh-21)
- elt-6 (Transcription factor elt-6)
- lin-39 (Homeobox protein lin-39)
- zip-8 (bZIP transcription factor 8)
- pal-1 (Homeobox protein pal-1)
- tbx-8 (T-box transcription factor tbx-8)
- alr-1 (Homeobox ARX homolog alr-1)
- nfyb-1 (Nuclear transcription factor Y subunit nfyb-1)
- ama-1 (DNA-directed RNA polymerase II subunit RPB1)
- gadr-1 (pseudo)
- dsl-1 (Delta-like protein dsl-1)
- ceh-43 (Homeobox domain-containing protein;Homeobox protein ceh-43)
- ceh-6 (Homeobox protein ceh-6)
- lin-32 (Protein lin-32)
- nhr-49 (NR LBD domain-containing protein;Nuclear hormone receptor family member nhr-49)
- R144.3 (C2H2-type domain-containing protein)

Life stage: 340 min post first-cleavage Ce
The time period encompassing the 340th minute post first cleavage at 20 Centigrade with respect to Sulston's lineage tree.
Identifier: WBls:0000451
Parent terms: is a occurrent; is a C. elegans life stage occurring during enclosing embryo; part of enclosing embryo Ce
